DNA 5'-adenosine monophosphate hydrolase activity
Danio rerio, Gene Ontology annotations

Catalysis of the reactions: a 5'-end adenosine-5'-diphospho-5'-2'-deoxyribonucleoside-DNA + H2O = a 5'-end 5'-phospho-2'-deoxyribonucleoside-DNA + AMP + 2 H+; and: a 5'-end adenosine-5'-diphospho-5'-ribonucleoside-2'-deoxyribonucleotide-DNA + H2O = a 5'-end 5'-phospho-ribonucleoside-2'-deoxyribonucleotide-DNA + AMP + 2 H+. Nucleophilic release of a covalently linked adenylate residue from a DNA strand, leaving a 5' phosphate terminus.

Identifier: GO:0033699
Synonyms: DNA 5'-adenylate hydrolase activity
Parent terms: is a pyrophosphatase activity
Aspect: molecular function
Evidence codes: IBA biological aspect of ancestor; IEA electronic annotation; ISS sequence or structural similarity

Genes annotated directly (1):
- aptx (aprataxin): enables, IEA; ISS; IBA
